Organism: Homo sapiens
Source: ChEA3, GTEx co-expression library
Content: the 300 genes whose expression follows the factor's most closely across GTEx samples

Co-expressed genes (300):
MYT1 ZIC4 CNPY1 PAX6 ZIC3 CCDC175 BARHL2 KCNC1 KCNK9 ZIC5 EN2 AKAIN1 ALS2 TRIM67 TIAM1 TMEM145 GABRA6 CACNA1A MMP24 CHN2 PPFIA4 TMEM266 ZIC2 XKR7 SHF
SRRM3 ADAM22 SRRM4 MTCL1 TMC2 FSTL5 MEGF11 CAMKK2 NEUROD1 ETV1 GRM1 CBLN1 GRM4 CRTAM KCND2 MIR124-1HG NPTX1 CLVS2 TMEM178A GABRD GRIK2 UNCX CAMK4 PRR35 GRIN2C
SLC8A2 SLC35F4 GPR137C ZIC1 CA10 ENO2 STRC PKD1 MTCL2 ZBTB18 NRXN2 SYT2 CBLN3 STXBP5L ZFYVE28 PCDHGC4 BARHL1 PRRT2 DISP2 PCLO DIRAS2 KCTD2 TRIM9 SCN2A NREP
FGF17 PCDHA8 ADAM11 AMER3 WSCD2 CALN1 TFAP2E RBFOX3 RGS11 RNF112 NEUROD2 ZP2 LINC02054 ELAVL3 ZNF521 SYT4 MDGA1 TMEM132E CDH22 MICAL2 MCF2L TLX3 SPTBN4 FAT2 CARMIL3
CKMT1B UBAP1L LINC02010 PPIP5K1 FAM131C CHD7 NRXN3 RELN SLC6A7 OTX2 KCNAB3 SH3GL2 FGF3 CACNG2 ZNF382 ACAP3 LINC00304 BRICD5 RIT2 IGLON5 OIP5-AS1 GALNT9 GRIA4 ANK3 TMEM151B
CCDC177 SHISA8 STXBP1 UNC80 KLHL3 PAK5 TUBB4A SRGAP3 ZNF702P CCNP MADD MAB21L1 PKIB KIAA0087 GACAT2 DGCR5 DAB2IP RIMS1 KCNA1 OR1F1 MAPK8IP3 TRPM3 CELSR3 GLCE C20orf204
TRIM3 CDH18 ABCG4 CERS5 VAX2 KIAA0513 VWC2 PSD3 SKOR1 HECTD4 PHEX-AS1 PTPRR VPS53 ATP6V1G2 LRRC74BNL PLK5 PVALEF IGSF21 PCDHA5 CROCCP3 RPAP2 PRKCZ-AS1 PPM1H MAST1 RASGEF1C
SLC12A5 RAB37 YPEL4 NPFFR1 TNFRSF25 SAMD14 TLE2 IQSEC3 LCN8 SYNGR1 TRIM46 CRTC1 ZNF30 LINC01772 KRTAP5-AS1 CLK4 GALNT13 LINC02693 HPCAL1 POLB GPR158 RHBDL1 LZTS3 RAB26 IGDCC3
POLR3F MORN1 KLC2 ABLIM1 GPR83 KCNJ3 ZNF157 PAXIP1 SNAP25 STX1B CADM3 SCRT2 SALL2 FAM131B SYT9 ARHGEF33 RAB3IP KCNK1 NMNAT2 SBK1 RASGRF1 HTR5A CACNA1B PURG KCNT1
GOLGA7B C14orf132 RUFY2 FGF9 PDZD7 PCDHA11 PCBP4 ATP2B2 CADPS2 MAP3K12 GPR148 CNTN6 STARD4-AS1 SPOCK2 CDH15 GRIPAP1 PPP2R5B TDRKH-AS1 KCTD8 CPLX2 CDH10 ADD2 L1CAM OPCML CAMK2B
SYNE1 GPR162 ASIC3 CACNB4 GRID2 NHLH2 BSN PCDHA2 RTN4R FBXO44 PLEKHD1 AP3B2 KCTD6 SPTAN1 SLC22A31 MAGEE2 FAM241B TMEM120B SPHKAP ADAM20P1 ARVCF AJM1 GRAMD1B SSPOP CNKSR2
DNM3 NDRG3 PISD TRMT9B B4GALNT1 VN1R1 GABRB2 SNAP91 LINC02552 SPOCK1 CPLX4 TRIM11 PWAR6 NDUFA6-DT GAS7 NDRG4 GNG13 STRCP1 ARFGEF3 MATCAP1 CLASP2 ADGRL1 FGF20 CLSTN3 ZNF549

Transcription factor: VSX1 (visual system homeobox 1)
